regulation of skeletal muscle cell proliferation (GO:0014857)
Danio rerio, FishEnrichr library GO Biological Process GeneRIF Predicted zscore

Set type: genes predicted for the term from their co-expression with genes already linked to it

Genes (120):
akap12b, anln, apela, arf5, aspm, asz1, atp2b1a, aurka, avd, axin1, bmp2b, brd2a, ccnd1, ccne1, cdc25b, cdh1, cdk2, cdk9, cdt1, cenpw, cfdp1, chd7, chd8, cnot8, ctcf,
ctnna1, cxcr4a, cyp11a1.1, cyp26a1, ddx39ab, desi2, dhx16, dkc1, dtl, dvl2, eif4ebp3l, elavl1a, esco2, etv4, ezh2, fbl, fgfr1a, foxh1, foxi1, gdf3, gdf9, gpc4, gspt1l, hcfc1a, hdac1,
her5, her7, id1, irag2, kri1, lbr, leo1, lpar2b, mapk14a, metap2b, mych, nanog, ncapd2, ncaph, nipblb, nolc1, nucleolin, nusap1, pak4, pcna, pias4a, pip5k1aa, plrg1, porcnl, pou5f3,
prim1, prmt6, rac1a, racgap1, rap1aa, rarab, ror2, ruvbl1, ruvbl2, ryk, sae1, sall4, sass6, sfrp1a, slc16a1b, slc43a1a, smad5, smarca4a, smo, smyd5, snai1a, snu13b, snw1, sox11a, sox11b,
sox19a, sox3, sp5l, ssrp1a, stm, tbp, tbx16, tdgf1, tmprss4a, tnpo2a, tor1, tp53, ttk, uhrf1, unga, utp25, vangl2, vgll4l, vox, vrtn
